Hypotrichosis
Homo sapiens, Enrichr library Jensen DISEASES

Set type: genes associated with a disease
Resource: http://diseases.jensenlab.org/

Genes (24):
- SOX18 (SRY-box transcription factor 18)
- DPH1 (diphthamide biosynthesis 1)
- KRT74 (keratin 74)
- ANTXR1 (ANTXR cell adhesion molecule 1)
- DSG4 (desmoglein 4)
- PHF6 (PHD finger protein 6)
- CDH3 (cadherin 3)
- CDSN (corneodesmosin)
- SNRPE (small nuclear ribonucleoprotein polypeptide E)
- DSC3 (desmocollin 3)
- KRT85 (keratin 85)
- SMARCB1 (SWI/SNF related BAF chromatin remodeling complex subunit B1)
- ST14 (ST14 transmembrane serine protease matriptase)
- RPL21 (ribosomal protein L21)
- POC1A (POC1 centriolar protein A)
- DSG1 (desmoglein 1)
- SMARCA2 (SWI/SNF related BAF chromatin remodeling complex subunit ATPase 2)
- HR (HR lysine demethylase and nuclear receptor corepressor)
- KRT71 (keratin 71)
- GJA1 (gap junction protein alpha 1)
- LPAR6 (lysophosphatidic acid receptor 6)
- SPINK5 (serine peptidase inhibitor Kazal type 5)
- APCDD1 (APC down-regulated 1)
- LIPH (lipase H)
